mmu-miR-28b
Mus musculus, Enrichr library miRTarBase 2017

Set type: experimentally supported targets of a microRNA
Resource: http://mirtarbase.mbc.nctu.edu.tw/

Genes (9):
Pld5 Ccdc78 SLX1A Tns4 Slc7a2 Timm17b Tmppe Tars2 Nr3c1
